Disease: Joubert syndrome 20
Species: Homo sapiens
Database: Rat Genome Database disease ontology annotations
Description: A Joubert syndrome that has material basis in compound heterozygous mutation in the TMEM231 gene on chromosome 16q23.
Identifier: DOID:0110989
Synonyms: JBTS20
Parent terms: is a Joubert syndrome
Evidence codes: IAGP association of genotype and phenotype

Genes annotated directly (2):
- GLIS2 (GLIS family zinc finger 2): IAGP from ClinVar PMID:25741868
- TMEM231 (transmembrane protein 231): IAGP from ClinVar; IAGP from OMIM; IAGP from ClinVar PMID:16199547; 6 more
